Organism: Homo sapiens
Source: GeneSigDB
Tissue: Viral
Study organism: Human
Platform: Clontech_Atlas_13K
Source paper: PMID 12115547, Table31

Genes (60):
E2F5 MAP1B ST3GAL1 BMP3 IFITM2 SLC1A1 MARK3 CTNNA2 VHL IL4 COL4A2 PKN1 PDIA3 ADD3 PDGFRA ENDOU SLAMF1 GDF10 KRT8 AURKA IGFBP4 MMP13 BIK RELA AREG
CCL16 RRM1 TNFSF10 TERT CXCL13 BMP2 DSC2 CDK7 CXCL12 NFKB2 APC SIVA1 GDF15 SORL1 AKAP12 CDC16 CHD3 TNR TFDP1 NME3 AC002094.1 VCAN CCN2 CHRM4 TAX1BP1
ITGA9 DYRK2 TDG IL11 CD70 GAS2 TNFRSF10A RAN OAS1 DUSP2

Signature: Viral_Ruutu02_63genes
Table III ? Upregulated Genes During Progression From Passage 20 to 172 OF UT-DEC-1 (an HPV-33-positive cell line) and Fold of Upregulation 1Genes showing a fluctuating expression pattern when passages 18 and 94 are also taken into account.
